# muscular atrophy

Organism: Mus musculus
Source: Mouse Genome Informatics, Mammalian Phenotype annotations of single-gene genotypes

acquired diminution of muscle tissue associated with wasting as from death and reabsorption of cells, diminished cellular proliferation, decreased cellular volume, pressure, ischemia, malnutrition, reduced function or malfunction, or hormonal changes; occurs with age, immobilization, weightlessness, malnutrition or denervation

Genes whose perturbation gives this phenotype (53):
- Psap (prosaposin): Psap<tm2Suz>/Psap<tm2Suz> PMID:11371512; Psap<tm1Suz>/Psap<tm1Suz> PMID:9678511
- Epg5 (ectopic P-granules 5 autophagy tethering factor): Epg5<tm1Ygz>/Epg5<tm1Ygz> PMID:23479740
- Zdhhc13 (zinc finger, DHHC domain containing 13): Zdhhc13<skc4>/Zdhhc13<skc4> PMID:20548961
- Clcc1 (chloride channel CLIC-like 1): Clcc1<m1J>/Clcc1<m1J> PMID:25698737
- Hexb (hexosaminidase B): Hexb<tm1Rlp>/Hexb<tm1Rlp> PMID:7550345; Hexb<tm1Rlp>/Hexb<tm1Rlp> PMID:14722612
- pma (peroneal muscular atrophy): pma/pma PMID:14625412
- Ewsr1 (Ewing sarcoma breakpoint region 1): Ewsr1<tm1Sblee>/Ewsr1<tm1Sblee> PMID:17415412
- Mtm1 (X-linked myotubular myopathy gene 1): Mtm1<tm1.1Jman>/Y PMID:12391329
- Rrm2b (ribonucleotide reductase M2 B (TP53 inducible)): Rrm2b<Gt(OST85254)Lex>/Rrm2b<Gt(OST85254)Lex> PMID:15723268
- Mtmr14 (myotubularin related protein 14): Mtmr14<tm1Ckq>/Mtmr14<tm1Ckq> PMID:19465920
- Tbce (tubulin-specific chaperone E): Tbce<pmn>/Tbce<pmn> PMID:2022963
- Sgcb (sarcoglycan, beta (dystrophin-associated glycoprotein)): Sgcb<tm1Kcam>/Sgcb<tm1Kcam> PMID:10678176
- Dst (dystonin): Dst<tm1Efu>/Dst<tm1Efu> PMID:7736575; Dst<dt-23Rbrc>/Dst<dt-23Rbrc> PMID:27693510
- Scn8a (sodium channel, voltage-gated, type VIII, alpha): Scn8a<med>/Scn8a<med> PMID:4315332; Scn8a<6J>/Scn8a<6J> PMID:15170223; Scn8a<med-TgA4Bs>/Scn8a<med-TgA4Bs> PMID:7601440
- Bub1b (BUB1B, mitotic checkpoint serine/threonine kinase): Bub1b<tm1Jvd>/Bub1b<tm1Jvd> PMID:15208629; Bub1b<tm2.1Jvd>/Bub1b<+> PMID:23300461
- Cd86 (CD86 antigen): Cd86<tm1Shr>/Cd86<tm1Shr> PMID:11535635
- Dnm2 (dynamin 2): Dnm2<tm1.1Ics>/Dnm2<+> PMID:20858595
- Myh4 (myosin, heavy polypeptide 4, skeletal muscle): Myh4<arl>/Myh4<arl> PMID:22199023
- Scyl1 (SCY1-like 1 (S. cerevisiae)): Scyl1<mdf>/Scyl1<mdf> PMID:7595654; Scyl1<mdf>/Scyl1<mdf>; Scyl1<tm1.1Spel>/Scyl1<tm1.1Spel> PMID:23175812
- Htra2 (HtrA serine peptidase 2): Htra2<mnd2>/Htra2<mnd2> PMID:9806835
- Slc6a6 (solute carrier family 6 (neurotransmitter transporter, taurine), member 6): Slc6a6<tm1Jaz>/Slc6a6<tm1Jaz> PMID:18407290
- Ky (kyphoscoliosis peptidase): Ky<ky>/Ky<ky> PMID:1372391
- Cyp11a1 (cytochrome P450, family 11, subfamily a, polypeptide 1): Cyp11a1<tm1Bcc>/Cyp11a1<tm1Bcc> PMID:12145347
- Nemf (nuclear export mediator factor): Nemf<tvrm116>/Nemf<tvrm116> PMID:32934225; Nemf<pdft>/Nemf<pdft> PMID:32934225; Nemf<em8Cx>/Nemf<em8Cx> PMID:32934225
- Dmd (dystrophin, muscular dystrophy): Dmd<mdx>/Dmd<mdx> PMID:6583703; Dmd<mdx>/Y PMID:6583703
- Hgs (HGF-regulated tyrosine kinase substrate): Hgs<tn>/Hgs<tn> PMID:6024256
- Gars1 (glycyl-tRNA synthetase 1): Gars1<Nmf249>/Gars1<+> PMID:16982418; Gars1<em1Rwb>/Gars1<em2Rwb> PMID:31557132
- Ostes: Ostes/Ostes PMID:17574766
- Pla2g6 (phospholipase A2, group VI): Pla2g6<m1Sein>/Pla2g6<m1Sein>
- Pcdha9 (protocadherin alpha 9): Pcdha9<em1Zhxu>/Pcdha9<em1Zhxu> PMID:38467605; Pcdha9<em2Zhxu>/Pcdha9<em2Zhxu> PMID:38467605
- Cfap276 (cilia and flagella associated protein 276): Cfap276<em2.1Fuxi>/Cfap276<em2.1Fuxi> PMID:32592472
- Ighmbp2 (immunoglobulin mu DNA binding protein 2): Ighmbp2<em1Cll>/Ighmbp2<em1Cll> PMID:34726235; Ighmbp2<em1Cx>/Ighmbp2<em1Cx> PMID:36413117; Ighmbp2<em5Cx>/Ighmbp2<em5Cx> PMID:36413117
- Ccn3 (cellular communication network factor 3): Ccn3<tm1Cabo>/Ccn3<tm1Cabo> PMID:18289368
- Vps54 (VPS54 GARP complex subunit): Vps54<wr>/Vps54<wr> PMID:5709840
- Dock3 (dedicator of cyto-kinesis 3): Dock3<tm1Dasc>/Dock3<tm1Dasc> PMID:19129390
- Afg3l2 (AFG3-like AAA ATPase 2): Afg3l2<par>/Afg3l2<par> PMID:2917690
- Usp14 (ubiquitin specific peptidase 14): Usp14<ax-J>/Usp14<ax-J> PMID:5855800
- Hnf1a (HNF1 homeobox A): Hnf1a<tm1Mya>/Hnf1a<tm1Mya> PMID:8598044; Hnf1a<tm2Mya>/Hnf1a<tm2Mya> PMID:8598044
- Ltn1 (listerin E3 ubiquitin protein ligase 1): Ltn1<lister>/Ltn1<lister> PMID:19196968
- Gan (giant axonal neuropathy): Gan<tm1Yany>/Gan<tm1Yany> PMID:16565160; Gan<tm1Jpj>/Gan<tm1Jpj> PMID:18680552
- Dpmy: Dpmy/Dpmy<+>
- Parl (presenilin associated, rhomboid-like): Parl<tm1.1Bdes>/Parl<tm1.1Bdes> PMID:16839884; Parl<tm1.1Bdes>/Parl<tm1.1Bdes> PMID:30578322
- Cox6a1 (cytochrome c oxidase subunit 6A1): Cox6a1<tm1(KOMP)Wtsi>/Cox6a1<tm1(KOMP)Wtsi> PMID:25152455
- Trp53 (transformation related protein 53): Trp53<tm1Ldo>/Trp53<+> PMID:11780111
- Ntf3 (neurotrophin 3): Ntf3<tm1Tojo>/Ntf3<tm1Tojo> PMID:7712171
- Gaa (glucosidase, alpha, acid): Gaa<tm1Vdp>/Gaa<tm1Vdp> PMID:15674828
- Lmna (lamin A): Lmna<tm2Stw>/Lmna<tm2Stw> PMID:12748643
- Casq1 (calsequestrin 1): Casq1<Gt(OST82566)Lex>/Casq1<Gt(OST82566)Lex> PMID:17627988
- Ret (ret proto-oncogene): Ret<tm2.1Heno>/Ret<tm2.1Heno> PMID:18305247; Ret<tm12(RET)Jmi>/Ret<tm12(RET)Jmi> PMID:18305247; Ret<tm11(RET)Jmi>/Ret<tm12(RET)Jmi> PMID:18305247
- Arhgap1 (Rho GTPase activating protein 1): Arhgap1<tm1Yizh>/Arhgap1<tm1Yizh> PMID:17227869
- Hat1 (histone aminotransferase 1): Hat1<tm1.1Mrpa>/Hat1<+> PMID:31290578
- Hspb8 (heat shock protein family B (small) member 8): Hspb8<tm1Vti>/Hspb8<tm1Vti> PMID:28780615
- Dhtkd1 (dehydrogenase E1 and transketolase domain containing 1): Dhtkd1<tm1Zgwg>/Dhtkd1<tm1Zgwg> PMID:29661920

Further genes annotated to more specific terms (50):
- Acta1 (actin alpha 1, skeletal muscle)
- Agrn (agrin)
- Als2 (alsin Rho guanine nucleotide exchange factor)
- Ar (androgen receptor)
- Asah1 (N-acylsphingosine amidohydrolase 1)
- B4gat1 (beta-1,4-glucuronyltransferase 1)
- Barx2 (BarH-like homeobox 2)
- Chat (choline O-acetyltransferase)
- Chrne (cholinergic receptor, nicotinic, epsilon polypeptide)
- Clp1 (CLP1, cleavage and polyadenylation factor I subunit)
- Col13a1 (collagen, type XIII, alpha 1)
- Cth (cystathionine gamma lyase)
- Des (desmin)
- Dnajb4 (DnaJ heat shock protein family (Hsp40) member B4)
- Eif3f (eukaryotic translation initiation factor 3, subunit F)
- Fbxo32 (F-box protein 32)
- H6pd (hexose-6-phosphate dehydrogenase (glucose 1-dehydrogenase))
- Hoxb2 (homeobox B2)
- Hoxc10 (homeobox C10)
- Itga7 (integrin alpha 7)
- Lamc1 (laminin, gamma 1)
- Ldb3 (LIM domain binding 3)
- Lmod3 (leiomodin 3 (fetal))
- Lnhrt
- Magel2 (MAGE family member L2)
- Mdga2 (MAM domain containing glycosylphosphatidylinositol anchor 2)
- Morc2a (microrchidia 2A)
- nad
- Ndnf (neuron-derived neurotrophic factor)
- Ndrg1 (N-myc downstream regulated gene 1)
- Notch3 (notch 3)
- Pabpn1 (poly(A) binding protein, nuclear 1)
- Plaa (phospholipase A2, activating protein)
- Rb1 (RB transcriptional corepressor 1)
- Scn4a (sodium channel, voltage-gated, type IV, alpha)
- Selenon (selenoprotein N)
- Slc18a3 (solute carrier family 18 (vesicular monoamine), member 3)
- Slc6a8 (solute carrier family 6 (neurotransmitter transporter, creatine), member 8)
- Tardbp (TAR DNA binding protein)
- Tcap (titin-cap)
- Tnnt1 (troponin T1, skeletal, slow)
- Trim63 (tripartite motif-containing 63)
- Ttn (titin)
- Ttpa (tocopherol (alpha) transfer protein)
- uns (unsteady)
- Usp19 (ubiquitin specific peptidase 19)
- Vapb (vesicle-associated membrane protein, associated protein B and C)
- Vegfa (vascular endothelial growth factor A)
- Wasf1 (WASP family, member 1)
- Zfp106 (zinc finger protein 106)

Identifier: MP:0002269
Synonyms: muscle atrophy
Parent terms: is a abnormal muscle morphology
Child terms with annotated genes: decreased susceptibility to induced muscular atrophy (4); increased susceptibility to induced muscular atrophy (2); skeletal muscle atrophy (56)
